Organism: Mus musculus
Source: Rat Genome Database disease ontology annotations
Evidence codes: IEP expression pattern; ISO sequence orthology

Genes annotated directly (8):
- Brip1 (BRCA1 interacting protein C-terminal helicase 1): ISO from ClinVar PMID:25741868
- Cbl (Cbl proto-oncogene): ISO from ClinVar PMID:20694012
- Kdm6b (KDM1 lysine (K)-specific demethylase 6B): IEP PMID:23748155
- Kit (Kit proto-oncogene receptor tyrosine kinase): ISO PMID:7692836
- Nf1 (neurofibromin 1): ISO from ClinVar PMID:10094256; ISO from CTD PMID:25119042
- Nf2 (neurofibromin 2): ISO from ClinVar PMID:12566519
- Spred1 (sprouty protein with EVH-1 domain 1, related sequence): ISO from ClinVar PMID:17704776
- Suz12 (SUZ12 polycomb repressive complex 2 subunit): ISO from CTD PMID:25119042

Further genes annotated to more specific terms (22):
- Slc19a3 (solute carrier family 19, member 3)
- Lrsam1 (leucine rich repeat and sterile alpha motif containing 1)
- Brpf1 (bromodomain and PHD finger containing, 1)
- Smarcb1 (SWI/SNF related BAF chromatin remodeling complex subunit B1)
- Notch1 (notch 1)
- Ptpn11 (protein tyrosine phosphatase, non-receptor type 11)
- Lztr1 (leucine-zipper-like transcriptional regulator, 1)
- Map2k2 (mitogen-activated protein kinase kinase 2)
- Nras (Nras proto-oncogene, GTPase)
- Axl (AXL receptor tyrosine kinase)
- Ext1 (exostosin glycosyltransferase 1)
- Arid1b (AT-rich interaction domain 1B)
- Smarce1 (SWI/SNF related BAF chromatin remodeling complex subunit E1)
- Bglap (bone gamma carboxyglutamate protein)
- Dcaf8 (DDB1 and CUL4 associated factor 8)
- Vegfa (vascular endothelial growth factor A)
- Kdr (kinase insert domain protein receptor)
- Tlk2 (tousled-like kinase 2 (Arabidopsis))
- Gabbr1 (gamma-aminobutyric acid type B receptor subunit 1)
- Rora (RAR-related orphan receptor alpha)
- Mxi1 (MAX interactor 1, dimerization protein)
- Rnf135 (ring finger protein 135)

Disease: neurofibroma
A moderately firm, benign, encapsulated tumor resulting from proliferation of SCHWANN CELLS and FIBROBLASTS that includes portions of nerve fibers. The tumors usually develop along peripheral or cranial nerves and are a central feature of NEUROFIBROMATOSIS 1, where they may occur intracranially or involve spinal roots. Pathologic features include fusiform enlargement of the involved nerve. Microscopic examination reveals a disorganized and loose cellular pattern with elongated nuclei intermixed with fibrous strands. (From Adams et al., Principles of Neurology, 6th ed, p1016)
Identifier: DOID:962
Synonyms: neurofibromas
Parent terms: is a peripheral nerve sheath neoplasm
Child terms with annotated genes: neurofibroma of spinal cord (1); neurofibrosarcoma (4); plexiform neurofibroma (2); neurofibromatosis (21)
